Paraparesis
Homo sapiens, Human Phenotype Ontology gene annotations

Weakness or partial paralysis in the lower limbs.

Identifier: HP:0002385
Synonyms: Partial paralysis of legs
Parent terms: is a Paraplegia/paraparesis
Child terms with annotated genes: Spastic paraparesis (95)

Genes with this phenotype in their diseases (27):
- ABCD1 (ATP binding cassette subfamily D member 1): adrenoleukodystrophy (OMIM:300100)
- ADGRG1 (adhesion G protein-coupled receptor G1): Bilateral perisylvian polymicrogyria (ORPHA:98889, occasional)
- ASAH1 (N-acylsphingosine amidohydrolase 1): Farber disease (ORPHA:333, very rare)
- ATP13A2 (ATPase cation transporting 13A2): Kufor-Rakeb syndrome (OMIM:606693)
- ATP5F1A (ATP synthase F1 subunit alpha): mitochondrial complex V (ATP synthase) deficiency, nuclear type 4A (OMIM:620358, 1/3)
- C9orf72 (C9orf72-SMCR8 complex subunit): frontotemporal dementia and/or amyotrophic lateral sclerosis 1 (OMIM:105550)
- CHCHD10 (coiled-coil-helix-coiled-coil-helix domain containing 10): Frontotemporal dementia with motor neuron disease (ORPHA:275872, frequent)
- CLTC (clathrin heavy chain): intellectual developmental disorder, autosomal dominant 56 (OMIM:617854, 1/12)
- CYP27A1 (cytochrome P450 family 27 subfamily A member 1): Cerebrotendinous xanthomatosis (ORPHA:909, frequent)
- FUS (FUS DNA/RNA binding protein): Frontotemporal dementia with motor neuron disease (ORPHA:275872, frequent)
- GAMT (guanidinoacetate N-methyltransferase): guanidinoacetate methyltransferase deficiency (OMIM:612736, 1/5)
- GJA1 (gap junction protein alpha 1): oculodentodigital dysplasia (OMIM:164200)
- GJB1 (gap junction protein beta 1): Charcot-Marie-Tooth disease X-linked dominant 1 (OMIM:302800)
- NF1 (neurofibromin 1): spinal neurofibromatosis (OMIM:162210, 2/5)
- PI4KA (phosphatidylinositol 4-kinase alpha): Bilateral perisylvian polymicrogyria (ORPHA:98889, occasional)
- POLG (DNA polymerase gamma, catalytic subunit): Alpers-Huttenlocher syndrome (ORPHA:726, frequent)
- PRPS1 (phosphoribosyl pyrophosphate synthetase 1): X-linked Charcot-Marie-Tooth disease type 5 (ORPHA:99014, occasional)
- SLC19A3 (solute carrier family 19 member 3): biotin-responsive basal ganglia disease (OMIM:607483)
- SP110 (SP110 nuclear body protein): Hepatic veno-occlusive disease-immunodeficiency syndrome (ORPHA:79124, occasional)
- SPG11 (SPG11 vesicle trafficking associated, spatacsin): Autosomal recessive spastic paraplegia type 11 (ORPHA:2822, very frequent)
- SQSTM1 (sequestosome 1): Frontotemporal dementia with motor neuron disease (ORPHA:275872, frequent)
- SRPX2 (sushi repeat containing protein X-linked 2): Bilateral perisylvian polymicrogyria (ORPHA:98889, occasional)
- TARDBP (TAR DNA binding protein): Frontotemporal dementia with motor neuron disease (ORPHA:275872, frequent)
- TBK1 (TANK binding kinase 1): Frontotemporal dementia with motor neuron disease (ORPHA:275872, frequent)
- TNFRSF11A (TNF receptor superfamily member 11a): Paget disease of bone 2, early-onset (OMIM:602080)
- TTC19 (tetratricopeptide repeat domain 19): mitochondrial complex III deficiency nuclear type 2 (OMIM:615157, 1/4)
- VCP (valosin containing protein): Frontotemporal dementia with motor neuron disease (ORPHA:275872, frequent)

Genes in whose patients this phenotype was looked for and not seen (1):
- CACHD1 (cache domain containing 1): Davis-Wells syndrome (OMIM:621566, 0/4)

Further genes annotated to more specific terms (84):
ADAR, AFG3L2, AIMP1, ALDH3A2, ANG, ANXA11, AP5Z1, ARG1, ATP6AP2, ATXN2, BCOR, BTD, CCDC88C, CCNF, CFAP410, CHMP2B, COASY, CPT1C, DAO, DCTN1, EDNRB, ERBB4, FA2H, FAR1, FIG4,
GALC, GBA1, GFAP, GJC2, GLE1, GLT8D1, GOT2, HMBS, HNRNPA1, IDUA, IFIH1, LRP12, LSM11, MAG, MATR3, MED13L, MICOS13, MTHFR, MTPAP, MTRFR, NEFH, NEK1, OPA3, OPTN, PEX16,
PFN1, PLP1, PNP, POLR3GL, PPP1R15B, PRPH, PRUNE1, RNASEH2A, RNASEH2B, RNASEH2C, RNU7-1, SAMHD1, SDHA, SDHAF1, SDHB, SDHD, SELENOI, SLC25A15, SLC30A10, SOD1, SOX10, SPART, SPG21, SPG7, TAF15,
TBCE, TREM2, TREX1, TRMT10A, TTR, UBQLN2, UNC13A, VAPB, WDR45
